Organism: Mus musculus
Source: miEAA, NPInter mature

microRNAs (2):
mmu-miR-379-3p, mmu-miR-1839-3p

microRNA set: Scrt1
